FOXP2
Homo sapiens, Harmonizome dataset ChEA Transcription Factor Targets

forkhead box P2. This gene encodes a member of the forkhead/winged-helix (FOX) family of transcription factors. It is expressed in fetal and adult brain as well as in several other organs such as the lung and gut. The protein product contains a FOX DNA-binding domain and a large polyglutamine tract and is an evolutionarily conserved transcription factor, which may bind directly to approximately 300 to 400 gene promoters in the human genome to regulate the expression of a variety of genes. This gene is required for proper development of speech and language regions of the brain during embryogenesis, and may be involved in a variety of biological pathways and cascades that may ultimately influence language development. Mutations in this gene cause speech-language disorder 1 (SPCH1), also known as autosomal dominant speech and language disorder with orofacial dyspraxia. Multiple alternative transcripts encoding different isoforms have been identified in this gene.[provided by RefSeq, Feb 2010] (NCBI Entrez Gene Database, 93986)

Link: http://www.ncbi.nlm.nih.gov/gene/93986
Set type: transcription factor
Association: target gene-transcription factor associations from low-throughput or high-throughput transcription factor functional studies
Measurement: association by data aggregation

Genes (1805):
FRAT1, REPS2, NCOR2, RPS6KA3, CIZ1, HESX1, ACVR2A, SPATA1, KCTD13, NPLOC4, MEMO1, MBTD1, KIZ, RFXAP, SCN7A, SMPDL3B, PAFAH2, OR2AG1, NUPR1, CAPNS1, SLC17A9, TMEM215, MAGEE1, DRC11, SMC5,
TPPP, LNPK, EPAS1, ZMIZ1, SKIDA1, NACA, PYCR2, OVOL2, CLEC2D, NPY6RP, UMPS, PRDX6, TRMT1L, TCEA2, ST3GAL1, CENPH, TXN2, PXDN, DGAT2, ELOA, EDNRA, NR3C1, SLC39A12, AZI2, MBD3L1,
CYP26B1, SPIDR, GPSM1, TPRG1, ELMOD1, MTF2, CALM2, HABP2, GOT2, NRN1, C20orf144, ZNF148, RPIA, SMARCD3, DLAT, RPL7L1, SQSTM1, CAPZA2, MIR1289-2, FNTA, SREBF2, MIR661, TBX15, EEF2K, TPGS1,
HOXA2, NTRK2, SORL1, TSLIG3C, INO80C, MPZL2, PLCB3, PHEX, OXGR1, DRAM1, METTL27, METTL25, GUCY2C, SGO2, ZNHIT3, ABHD17A, DOCK8, PAQR3, LANCL2, TBC1D15, SLC12A2, PLAG1, ZFX, GKN1, PGAM5,
RNA5SP372, SPCS2, LMOD2, SEMA7A, GLYR1, CSGALNACT2, PITRM1, CRBN, FLT4, EBF2, LAP3, MNT, STK40, CPA1, VAPB, HIF1AN, SLC5A12, LINC00173, ZER1, PLA2G4A, SRSF10, TSC22D4, RAB17, ZFAND3, PTTG1,
LZTS1, ABCB10, FUBP1, RTBDN, MIR656, TPBG, UBALD2, RBFOX2, DOCK5, AP5S1, PCDHA2, MIR619, ARB2A, GABRA4, OR6C2, MALT1, ANGPTL7, CYCS, CDH12, PPP1R10, SEL1L3, FOXN3, RPA3, FOXP1, HGF,
WDR18, BLOC1S6, NOCT, MPZ, RNF25, TAB1, PCDH20, UFM1, CYP2B6, AAR2, ELOVL6, SMN1, GPHN, GSR, ATG2A, SLC25A36, TBC1D19, GALNT15, KLF15, SERPINE1, SELP, TSKU, EPC2, CS, PPY,
BCOR, PRDX4, AKAP9, ZCCHC13, RBM26, INHBA, CIPC, PIM1, DMGDH, ANKMY2, GMPS, DYNLT5, QTRT2, ZBTB46, CHAF1A, WBP1, SNRPA1, XRN2, CCDC159, CES3, INTS8, DICER1, SLC19A1, SLC10A2, DMRTA1,
USPL1, PABPC1, PSMG4, INO80E, IGSF9, PCDHB11, SEPSECS, ZNF839, FFAR3, BAG6, MRPS10, FOXN2, EIF4EBP1, GNAI1, MAPK8IP3, OR9G1, SH3D19, ALKBH5, SIGLEC9, VMA22, TPCN1, LRBA, ZNF248, TRAPPC10, TRIM55,
ZNRF3, PUS3, SLC12A9, MDP1, MYT1, TM2D1, PASK, PPP1R14B, MOSPD1, SMARCA1, ETNK1, VPS37B, SNU13, MED26, PSMG3, LRRTM2, ARHGAP23, KCTD4, MIR193A, PEDS1-UBE2V1, MAPK4, NALCN, ICE2, RADX, GGA1,
TBC1D23, RNASET2, XCR1, UGT2B7, OR51B2, ARRDC3, NFATC2, SLC12A6, ARHGAP25, SCARB1, CHIC2, CSRNP1, LAGE3, LPL, SPSB3, NDUFB8, HLA-DOB, ZFP36, RARS1, TAF15, RIOK3, TLK1, MYO1B, CIB4, SRI,
HSD17B3, CORO2B, TIMM9, EIF4EBP2, ABHD14A-ACY1, NTN4, TMEM184C, ECE1, FAM8A1, ABCA6, IRF2BPL, FAM43A, TSPAN13, SLC14A1, CES2, PCLO, DUSP4, GLA, ARPP19, ZNF710, HINT1, ZNF33B, VGLL1, FKBP9, H3C10,
CDK13, ATP1A3, CUL1, CHMP2B, PTP4A2, NAALAD2, LEP, FGFRL1, TRIAP1, TMEM140, VSIR, YY1, FAM234B, LMNB1, ASAP1, BATF3, NCAM1, SCN3B, MIR1913, HOXD10, SUSD2, SERPINC1, SLC66A1, SEMA3E, SYNJ2,
CDK8, COA1, FZD9, THBS2, CALML4, CSNK2B, PDZD9, CEP295, ORC4, PKIG, IGSF21, RHPN2, IFT70A, BORCS7, FAM219A, EFNB2, HJV, COL6A3, MID1IP1, RHOT2, CCRL2, DCUN1D5, EPM2A, FCGR2A, PSMD3,
RFC4, ADGRG3, MIEF1, NDFIP2, EXO1, CUL7, CCDC69, ELP5, TIMP2, SLC4A1AP, JUP, DIAPH3, MOB3B, ADAM1A, NUP133, EIF2B3, TIMCC, CDK19, FANCE, CNR2, ZNF189, MAP10, EIF4B, SLC16A13, NID1,
RIGI, RNA5SP89, STARD5, ARL3, KAT2B, NEK3, UBALD1, UBE2F, WDFY1, AMPD3, LPP, NADK2, PPIF, MIR612, CTRL, BTF3P12, SLC22A4, PLPPR1, NCOA3, ARHGAP28, CTR9, NTNG1, GRM3, PLA2G10, BCAR1,
POU2F1, TFR2, GMIP, ETV5, PRMT3, FECH, PDGFC, HBP1, SUV39H1, ELAVL4, TAF6, IRAG2, SUMF1, RNF17, NDUFS2, PIK3IP1, RASA3, C16orf46, RPL10, SKIL, EXT1, TMEM177, ADGRF3, HLA-DRB5, NDUFAF5,
HDAC3, PWP2, SERTAD4, HENMT1, INVS, RPL21, AP4M1, KLK9, CSMD1, MACIR, DTNB, TMEM167B, MIR642A, ZSWIM4, PFN3, ANO5, MAPK8, QKI, BCL2L11, OR4C16, PANK1, ACTN4, MAP7D1, CBLN1, CTSE,
CASK, R3HDM4, ZBTB18, HECTD2, PAIP2, CBX6, SCFD1, MAST1, TAAR5, DUSP10, CLDN14, FAM117B, DRAP1, RPS27L, EPSTI1, SPAG9, BOC, DENR, DHRS9, PRKAG2, LGALS3, OPA3, MORC1, CRYGA, CACNA1C,
WDR37, YWHAB, MTMR2, ELAC1, FIBP, GTF3C4, NR1I2, SMOX, STAT4, SLC33A1, LRRC43, PDK4, ADRA1A, RAB7A, MIDEAS, FEZF1, PSTK, AUH, UNCX, PPP4C, MIR550A1, TAS2R60, SMPDL3A, NDUFA8, FLT1,
CLCN1, PPP1R1B, NFIL3, PKM, RPL3P6, RFK, DNAJC18, TRIM69, HARBI1, TDRD1, TWIST1, FAHD1, ZFP90, PCDHB14, RC3H1, IFI16, CIC, CRABP1, ETF1, BHLHE40, TMSB4XP8, BRD3, GATA3, XIRP2, ZBTB2,
WDR35, ATXN2L, IL3, RBFOX1, CP, UGT1A1, LINC03040, NPM1P6, SMURF1, DCPH1, ZNF704, TENT5A, RLIM, TSLIG3B, NRP2, SDK2, PTP4A1, CLASP2, RHOD, SLC13A3, DACH1, H2BC21, OTUD1, IBA57, ALG2,
PPTC7, SPTY2D1, ADARB1, RNF144B, ZFAND5, IDH3G, DHTKD1, SRY, ZNHIT1, OR5A1, PGPEP1L, PARP1, ANKRD23, MEST, SPAST, OSBPL6, ARID1B, FOXC1, KRT25, ANGPTL2, WNT10A, CCDC117, SPRY2, TMEM126B, CYSTM1,
SLC38A12, GPR21, FOXP4, KCNV2, OLFM4, H2AC4, GNG4, EBP, DPH6, TMEM239, SNAI3, TYW5, CAPRIN1, CATSPER1, CTBP1, FLYWCH1, LY6H, GSTP1, YPEL5, CCDC50, MYOM2, LRRFIP2, CDC16, SH3BP5L, GAD1,
MAML3, UBE3C, ARMC1, VWA3B, NEMF, EDIL3, RTL4, TNS1, KEL, NFE2L3, ING3, IRAG1-AS1, CNKSR2, TOB2, PDXP, PPFIBP1, PUM1, DHRS3, CEP83, PGK1, SBF2, TUT1, RNA5SP428, ARL11, CELSR3,
SLC45A1, GAPDHP71, FXYD7, YWHAQ, CSRNP3, PIP4K2A, TFAP2B, HDDC2, ESR1, SEMA4C, OR12D3, NFKB1, PAPPA, NPFFR2, C2CD3, ZNF425, BMP10, FXYD2, NAA50, MIR1204, PDHX, ETS1, ZRANB1, FBXO32, AKIRIN2,
SIDT2, SIRT5, FMO2, TNRC18, IRF6, DTNBP1, LRP6, GAS2L1, SOX17, STAT3, MED6, RNF24, DDX20, SNRPA, KDM6A, NR1D1, SLC10A3, SEMA5B, CHP1, VPS11, CSDE1, PTCH1, BMP7, TAS2R39, SLC38A10,
KXD1, RPS26P11, BAIAP3, CCT8L1P, CHRAC1, GPR146, RAB6A, TRA2B, OR11A1, RBM45, PKDREJ, HMGB2, C16orf90, ACTRT3, OR5C1, BATF2, MRGPRX2, SRBD1, SUV39H2, IRF2BP2, MIR598, GPBP1, PDGFRB, PANX1, GPR65,
LGTN, GSK3B, S100A16, MATR3, YTHDC1, TDP1, HAS1, OR1L8, MEDAG, ADAM28, DIP2C-AS1, KRT18, SAR1A, MIIP, DAZAP2, GEMIN5, NDRG1, MKRN1, ARX, MMAA, CERT1, MAPRE2, GLRA2, CDK2AP2, CCNL2,
GPR22, C11orf97, PCBP2, KIF20A, NARF, TECTB, RITA1, TNS3, MAPK9, BTF3P7, IGF2BP3, TCEAL9, PDC, CATSPERT, P2RY13, PTGFRN, BHLHA9, PON2, LIPC, FCHSD2, GALC, UBA52P6, LDLRAD4, ROBO4, DTNA,
DDX39B, DMBT1, NIN, CNOT8, JPH4, HTR2A, HEY2, PRKCE, TIGAR, MYO16, FBXL4, GNGT1, OR51M1, MTUS1, CREB3L3, PIK3R1, ERG28, REL, OMA1, THRSP, ULK1, PPP2R5B, CACNA2D1, TCF4, BLMH,
LHCGR, CNIH4, SRL, NFAT5, PSMA7, GDF6, TMEM44, SCARA5, MTMR14, RAI14, MAP3K13, TSN, SRSF7, NGRN, KIF27, MAP3K8, SARAF, CENATAC, WFDC12, SYTL2, TGFBR2, RBM7, PDIA3, STX7, INHBB,
GEMIN8, FAM53B, PLAC1, PRKAA1, JADE2, CNPPD1, PDE3B, TTC28, DDIT4L, OR4E2, SYNCRIP, CLTC, MAFK, SEC13, SH3GL1, SERTAD2, SPRED2, NAP1L5, TERT, PRSS2, SF3A3, PIGA, WDR48, MAGOH, TM2D3,
SCLT1, DDX59, VAV2, PMP2, LARGE1, GNAL, DAG1, TRMT44, TPK1, MFN2, TARBP1, TRAPPC3, EIF2D, AGO1, H2AZP1, COL25A1, FAM3A, TMED2, PCLAF, MEIS1, MASTL, RPSA, LPIN1, EDA2R, NR2F1,
ETV1, INPP5K, VPS54, MED7, KIAA0513, PIGC, BCAP31, RASGEF1A, PRCP, PRXL2A, PROP1, MESP2, SUN2, LTAP1, INTS14, LINC00324, CTNND1, PSEN1, STK38, ASB2, SIAH2, TM9SF3, CLCA2, PLB1, INSC,
MIOS, HSPA8, BANP, SEMA3A, PSMD12, SHISA5, SYTL5, SPATA2L, HYI, FTH1, SHTN1, CBX8, UBB, SLC4A3, MTPN, CRTC2, SEM1P1, FNBP1L, OGFOD2, VN1R1, COPS7A, DEPTOR, TAS2R31, TONSL, GUCA1B,
FAM86C2P, MYC, JPH3, PRR3, ALDH1L1, TMEM151B, PSMA1, ADCY1, RNA5SP88, TLR9, SF1, MKS1, CLK1, RICTOR, GNA12, RPE, AKR1D1, H3C3, PDCD10, CTAGE14P, TGFBR3, CAMKMT, MIR1208, PGAM1, DNAJB6,
NUAK1, SDCCAG8, RP2, PCMTD1, PPP1R35, MIR100, DNMBP, LOC152586, OR4N2, BCLAF1, UNC50, PLK2, LIN54, RGS4, EDNRB, LRRC15, CREB3L2, LNPEP, RRAS2, GABRQ, RNA5SP194, CRY2, HEPACAM2, MTHFD1, PTPRJ,
ANKRD35, FGD5, BIRC6, BCR, ACIN1, GNL2, PKLR, CMTR1, CLUH, BAX, TNFRSF1A, BRS3, MMUT, TIAM2, LAPTM4A, SLC44A3, KHDC4, CBARP, AASDH, C2orf42, VPS18, MIP, TBPL1, MAPK3, MIR1538,
COL24A1, TNFSF8, CIT, ZSWIM2, THAP12, HPCAL1, GGCX, OR8D1, GGA2, RBPJ, HAUS4, TCFL5, EHBP1L1, GLRX2, MYNN, MAN2A2, ECI1, ANGPT2, ZNRF2, ZNF282, HES1, FCN2, MCPH1, TSFM, MYBPC1,
DRC5, GRAMD1A, ARHGEF12, SPECC1, SUB1, RIDA, CCDC22, TKT, RUSC2, SCGN, HUS1, NABP1, NKD2, NUGGC, MFSD6, AGAP3, CLN8, CACNA1F, ZNF770, L3MBTL2, UGP2, ANP32E, AP3B1, SMAD3, TMEM125,
UBE2J2, RLN1, TMEM222, COL3A1, PTBP3, TBX20, BET1, HS3ST4, HRG, IL1R1, LMO2, ISG15, ZC2HC1C, USF1, CREBL2, GPR137C, MAP2K2, ENG, CD2AP, HSFY2, ADH7, AMZ1, CST11, BTG4, PNRC1,
EPHA6, TFDP2, DCPS, ARID2, PSAP, VPS41, KLF9, ABHD16A, GPC4, H2AC6, LHFPL6, CRISPLD1, VPS26B, KPNB1, NCS1, ABCA1, SCN2B, SLCO2A1, SMAD7, FCHO2, SLC7A14, GTF3C3, CUL4A, SV2A, CABIN1,
NMI, ADAMTS16, UBTD2, FBXO39, DEPDC1, MIR1301, ZNF445, OSBPL5, CCK, TACC2, RPA2, NAP1L2, ZBTB7B, ASH2L, RBBP8, CSTF2T, PIERCE1, PRIMA1, ISL1, TMEM170A, MIR422A, ITGB5, CXCL12, CD53, MOXD1,
CYC1, EYA1, KLHDC2, POLR1H, PRKAB1, ATP1B1, NPR1, GARNL3, ZHX1, RALGDS, TNFRSF11B, AHNAK, PIP4P2, GGN, TANK, TECTA, NAMPT, OGA, RPL31, IFNGR2, RRH, SYCN, HDAC8, TRIM28, RNA5SP394,
CITED2, GDPD1, CCDC28A, SFXN1, MIR139, MIR629, CSNK1G2, RTL8B, KCNU1, OVGP1, ENOPH1, BCL3, EZH2, LDLRAD3, IL31RA, MN1, CATSPER3, PDGFRL, CDYL2, BAZ2B, DHX33, PPP1R3D, LIF, ARF3, GATB,
CDC42EP1, LAMTOR3, ARRDC2, FAM135A, ST3GAL6, VSTM5, PRKRIP1, GTSE1, KBTBD2, TDRD3, MTCH1, MPP1, ADGRA2, SCAF11, APP, FAM167A, CHRNB4, VPS13D, PARD6A, CGA, DISC1, PROKR2, PHIP, CD200R1, SLC35E2B,
ATP5F1A, EBF3, ZNF697, GSTA4, RDH5, CES4A, CBX4, RTKN, KCNMB4, IREB2, SOCS2, UBE2B, LSG1, PLXDC2, MAT2B, SPATA2, ERMN, OGT, PIM3, CYFIP1, NOC4L, MCM4, IGHV1OR21-1, ENTPD7, MANSC1,
PYROXD2, NUB1, DNM1, P4HA1, PSMA3, INSIG2, MSANTD4, INA, C15orf61, NEGR1, ACYP1, LNX1, UBA6, SEMA4F, GABRG1, PRRC2A, CTIF, ALCAM, GCC2, GSG1, MRPL11, PAQR7, PTDSS2, IRX3, MS4A1,
PHPT1, ERCC6L2, ITPKB, WNT7B, FBXL13, PPOX, RBM22, ZNF521, SPRYD7, TMEM41B, ZBTB5, PSME4, DNAAF11, RABGEF1, RHOJ, MEPCE, BIRC5, VPS26A, SOX5, TCP10L, TAF13, CACUL1, SSB, GJD4, MSRB3,
EIF3A, ASPG, SLC35B3, MUC2, PRPF6, MEP1B, RRM2B, DDIT4, EEF1E1, FGGY, RNF11, LETM2, ABTB1, BNIP3L, C10orf88, CACNB3, CBLN2, UQCC2, KRI1, ACSM2A, BARD1, TGM2, ENPP2, SLC6A6, PDHA1,
RNU6ATAC2P, CERK, SPMAP2L, SLC16A1, ELN, SMIM14, PCDHGC3, CHMP1A, AKAP10, KCNN1, SH3TC1, PTPN14, NAP1L4, NRSN2, OSBPL2, TXLNG, METTL8, ARAP3, RNY4P16, OPALIN, ZNF692, GGNBP2, EIF1AX, SFRP5, XPO7,
RUNX1T1, GNB2, MIMS1, GDPD3, ALPI, ZZEF1, RLF, CLIC4, SERPINA12, PPM1D, PRSS55, SLC6A19, NOP10, NUP210, SFXN4, BROX, HOXD1, PHLPP1, NFIA, CALU, HECW2, CLCA3P, FOXO3, TNFRSF10B, GNB1,
PNMA3, PCDHB16, MIR548C, RPL27, METTL23, CHRNA1, CLCC1, GJD2, PRKAR2A, PAK3, NPTN, LZTS3, HSF2BP, NUP58, PDP2, SPOP, TFPI, YWHAE, CYTH3, ATG7, SMIM24, TYRO3, CYP27C1, PACS1, THBS1,
HMOX2, HEBP2, COX8BP, ETV2, STOML1, NDUFA2, SERINC2, STK17A, CCN1, HNRNPC, TRHR, PKP1, SAP30, LOC100505478, SNAI2, MS4A13, OR10C1, RRP15, SCOC, DPYSL2, C12orf57, OSBPL11, DLGAP1, JPH1, RAB28,
SLC25A16, MIR483, RPL23AP4, TCF12, FGF1, CACNA1A, CENPC, DOLPP1, PCMT1, TPRG1L, PHKG2, LDB2, DDHD1, SNX18, ANXA2R, MARS1, STEAP1, ARID5B, REV3L, GPM6A, CARD10, SLTM, ATP6V0E1, ARMH4, CYP7B1,
GPR176, PITX2, ADA2, LCTL, PHF3, RAB30, APTX, ACOT13, HTR1B, ANAPC10, ALDH1A3, NAA20, FIS1, SARDH, DDX52, ADPRS, PLK3, RPGR, CCDC177, HTR1A, PPM1G, LIPK, VIL1, CCDC110, TAC1,
UBASH3B, ECHDC1, EIPR1, SSU72, TRIM31, NES, GAL, KLF10, SOCS6, IMPG1, PDE5A, MTERF1, MEIS2, FBXL12, CABS1, SCML2, WASF1, PURB, TNPO1, BTBD1, VARS1, TBX22, HVCN1, PFDN4, NTMT1,
TEAD3, ABI3, KAT6A, MTHFR, OR13C8, PRKCD, UHRF1, SLC24A1, HLA-A, SPACA3, RSBN1L, SDK1, TRIB2, ELK3, PLPP3, CUX1, MARVELD1, NEUROD6, PIDD1, PTTG1IP, CDK9, ARG2, FAR1, HIBADH, PITPNM2,
ISLR2, SLC39A10, BTBD10, LASP1, CCDC106, FBRS, CCDC91, ASB1, YWHAH, FAR2, RBM17, GEM, IFNA14, DPPA4, TFAP2D, POU3F3, CTRB1, OR4L1, MAST2, TMEM127, ZNF395, KLHDC3, CTF1, SPATA17, MOAP1,
OSTN, CSAD, LRRN1, NEDD8, SRP72P2, KRTAP6-1, ATP5MJ, VIP, PKNOX1, TMPRSS13, CBLL1, PLTP, TRIM23, RNU2-3P, PGC, DKC1, LAMTOR1, NHERF4, AAK1, IL12B, RABGAP1, TTC39A, AHSG, ROBO2, FGD2,
AARD, ADAM8, RETREG3, H3-3A, MMP16, KRT7, PSMD6, ALOX5AP, COL23A1, RASGRF1, ZBTB33, MPC2, ZNF277, GXYLT1, BLOC1S4, PURG, KLF6, COX7C, MRPL38, PAQR5, RAPGEF4, ATPAF2, SERINC3, ATP6V1C2, TNKS,
MAPKAPK2, RPRD1A, RPGRIP1, CDC45, WWC1, ICOSLG, ARHGEF4, RASGRP3, MBOAT7, CNGB3, KLHDC10, DCP1B, C3orf52, DSCC1, OTOP3, PI16, STAM, GUCY1A1, EEF1B2, TSC1, CUTC, TMEM65, CARM1, NEK1, PIK3R2,
PIGP, CDH17, EXOSC9, CHAC1, RFESD, PPP1R21, APOL5, CLXN, BPIFB2, CWF19L2, BAG1, CASQ2, SECISBP2, MYH2, ACYP2, GJB6, KLHL15, DDB1, TRAM1L1, PRRT3, SHISA3, PDIA5, RAP2A, NECAP2, SCX,
GPC6, SNORD83B, PDS5A, SUPT3H, CHPF, UBL7, NDUFV2, PNRC2, C1QTNF2, ILK, NSG1, LEPROTL1, NEDD1, PPIL4, MTA2, KCTD8, RNY4P10, DCLK3, RHOB, ARG1, TRAF3IP3, FNBP4, CTNNBL1, BORCS5, PARP14,
SLC25A45, MFNG, GAS1, LRRK1, NPPA, CSTF3, ZNF366, TWF1, TIMM29, CIAPIN1, ASS1, GOT1L1, ZMPSTE24, ZFP36L1, DUSP11, CEP43, SEMA6D, TSPAN10, MIR151A, GRB7, TRIM27, C1QTNF7, CLBA1, INSRR, ERLEC1,
SPRY1, NOTCH2, USH2A, CIMIP2B, TRAPPC13, ATP6V1D, VIRMA, RNF130, GARIN4, SLU7, ATAD2, ORAI1, CPQ, DNMT3A, PPP1CC, FFAR1, RSPH1, SLC2A4RG, SP3, PAX5, STAMBPL1, CREG2, PPP1R7, HMGN3, STX18,
PLEKHM3, CPEB2, MYL4, GPATCH2, CD55, BACH2, HAVCR2, PITPNC1, POLR1D, GNE, TMEM38B, STXBP3, KCTD20, TPST1, SPESP1, CTDSP2, RAD21, CLK2, PDIA4, DLGAP5, FRAT2, DUSP16, CBX7, BTLA, OR2B2,
SLC29A4, FUT8, TBL1X, LSM11, SLC41A1, NUTM1, DUSP14, BUB1B, PGAP1, DACT3, RAB9B, SESTD1, CHD3, DIABLO, MIR766, EML4, JAK1, TMEM41A, MIR199A1, DNAJC6, CPA5, MBD5, BRD4, IL22RA2, NFKBIE,
GCSH, POU3F2, TNNC1, LDHB, ZC3H11A, CAMKK1, PSD3, WSB1, CMKLR2, RSAD1, SNRPE, GDAP1L1, HYOU1, CRELD2, ZNF407, DUSP6, TMEM50B, CEBPB, GPR50, TAF4, RFC2, EGFL7, PCDH1, KDM3B, SLC17A1,
TRARG1, PMCH, ABCF1, FTL, CCR4, GPR85, HYAL3, MRPS28, PLXNA2, H4C8, CCNT1, RILPL1, KCNIP4, VCPKMT, UBE2Z, CHIC1, PDK1, COX16, SYNRG, U2AF2, MIR33B, KCNT2, SIAE, CNNM4, APC,
AUP1, ELF4, CCND3, YIPF4, USP25, HLX, RBBP6, SLC2A3, TENM1, FKBP5, RNA5SP146, LRRC27, CFAP92, GTPBP1, ELFN1, MLN, CBX1, STARD4, SS18L2, SH3YL1, TSHZ3, SLC2A9, BEST2, PRDM8, TCIM,
SOX12, ZNF512, ALOX12P2, STAG2, TRIML1
